Organism: Homo sapiens
Source: Human Reference Atlas ASCT+B tables
Organ: blood pelvis

Gene markers (7):
CLC, CPA3, GATA2, HDC, IL3RA, IL5RA, MS4A3

Protein markers (4):
- CCR3+
- CD123+
- CD125+
- FcER1A+

Cell type: basophil, blood pelvis
Located in: Blood
